Retrograde neurotrophin signalling
Rattus norvegicus, Reactome, Enrichment Map gene sets

Identifier: 10184789
Note: members projected from human orthologs

Genes (11):
- Ap2a1 (adaptor related protein complex 2 subunit alpha 1)
- Clta (clathrin, light chain A)
- Ap2a2 (adaptor related protein complex 2 subunit alpha 2)
- Ntrk1 (neurotrophic receptor tyrosine kinase 1)
- Ap2b1 (adaptor related protein complex 2 subunit beta 1)
- Ngf (nerve growth factor)
- Dnal4 (dynein, axonemal, light chain 4)
- Sh3gl2 (SH3 domain containing GRB2 like 2, endophilin A1)
- Cltc (clathrin heavy chain)
- Ap2s1 (adaptor related protein complex 2 subunit sigma 1)
- Ap2m1 (adaptor related protein complex 2 subunit mu 1)
